microRNA set: positive regulation of inclusion body assembly (GO:0090261)
Species: Mus musculus
Database: miEAA, GO Annotations indirect mature

microRNAs (1):
mmu-miR-15a-5p
